CTP synthase activity
Macaca mulatta, Gene Ontology annotations

Catalysis of the reaction: ATP + UTP + glutamine + H20= ADP + phosphate + CTP + glutamate.

Identifier: GO:0003883
Parent terms: is a ligase activity, forming carbon-nitrogen bonds
Aspect: molecular function
Evidence codes: IBA biological aspect of ancestor; IEA electronic annotation

Genes annotated directly (2):
- CTPS1 (CTP synthase 1): enables, IBA; IEA
- CTPS2 (CTP synthase 2): enables, IBA; IEA
